Organism: Homo sapiens
Source: Enrichr library PFOCR Pathways 2023
Set type: genes read from a pathway figure of a published paper
Resource: https://pfocr.wikipathways.org/

Genes (13):
ATF2, CD14, DAO, DAXX, ECSIT, FAS, GRB2, MAX, MPI, NLK, SRF, TAB2, TNF

Set: PMC6258484 F5
Study: PMC6258484
